Transcription factor: YY1 (YY1 transcription factor)
Species: Homo sapiens
Database: TransmiR v3, ChIP-seq

Level 1: binding at a predicted promoter (378):
hsa-mir-4444-2, hsa-mir-4451, hsa-mir-670, hsa-mir-12132, hsa-mir-4794, hsa-mir-6081, hsa-mir-12136, hsa-mir-1252, hsa-mir-1225, hsa-mir-9898, hsa-mir-3194, hsa-mir-1285-2, hsa-mir-3975, hsa-mir-4728, hsa-mir-718, hsa-mir-9983, hsa-mir-5703, hsa-mir-1233-2, hsa-mir-4539, hsa-mir-3960, hsa-mir-9-2, hsa-mir-3178, hsa-mir-4773-2, hsa-mir-8074, hsa-mir-1179,
hsa-mir-6760, hsa-mir-219a-1, hsa-mir-4433a, hsa-mir-23a, hsa-mir-12129, hsa-mir-5707, hsa-mir-1244-3, hsa-mir-200c, hsa-mir-302a, hsa-mir-3134, hsa-mir-3613, hsa-mir-4281, hsa-mir-3675, hsa-mir-12135, hsa-mir-5692b, hsa-mir-12120, hsa-mir-874, hsa-mir-4507, hsa-mir-10398, hsa-mir-4521, hsa-mir-10392, hsa-mir-196a-1, hsa-mir-212, hsa-mir-663a, hsa-mir-302d,
hsa-mir-11181, hsa-mir-3919, hsa-mir-12119, hsa-mir-6089-1, hsa-mir-3161, hsa-mir-944, hsa-mir-9-3, hsa-mir-5194, hsa-mir-6787, hsa-mir-4785, hsa-mir-6511a-2, hsa-mir-3648-1, hsa-let-7a-3, hsa-mir-608, hsa-mir-4687, hsa-mir-4260, hsa-mir-3913-1, hsa-mir-545, hsa-mir-4664, hsa-mir-7973-2, hsa-mir-12121, hsa-mir-3202-1, hsa-mir-3190, hsa-mir-4683, hsa-mir-3126,
hsa-mir-4514, hsa-mir-3925, hsa-mir-3155a, hsa-mir-4537, hsa-mir-6730, hsa-mir-497, hsa-mir-4672, hsa-mir-6731, hsa-mir-6757, hsa-mir-429, hsa-mir-4645, hsa-mir-584, hsa-mir-3159, hsa-mir-661, hsa-mir-7-3, hsa-mir-1244-4, hsa-mir-1258, hsa-mir-3180-4, hsa-mir-335, hsa-mir-24-2, hsa-mir-100, hsa-mir-651, hsa-mir-2861, hsa-mir-6077, hsa-mir-132,
hsa-mir-548f-3, hsa-mir-876, hsa-mir-199a-2, hsa-mir-657, hsa-mir-3195, hsa-mir-3150b, hsa-mir-338, hsa-mir-8057, hsa-mir-4279, hsa-mir-1302-10, hsa-mir-548h-2, hsa-mir-604, hsa-mir-9986, hsa-mir-6796, hsa-mir-938, hsa-mir-4802, hsa-mir-548ae-1, hsa-mir-4705, hsa-mir-12122, hsa-mir-11401, hsa-mir-8071-2, hsa-mir-151b, hsa-mir-3188, hsa-mir-4312, hsa-mir-4737,
hsa-mir-5696, hsa-mir-3164, hsa-mir-455, hsa-mir-6795, hsa-mir-548z, hsa-mir-658, hsa-mir-5571, hsa-mir-5195, hsa-mir-214, hsa-mir-548ak, hsa-mir-5787, hsa-mir-8065, hsa-mir-592, hsa-mir-3180-1, hsa-mir-6129, hsa-mir-1302-9, hsa-mir-639, hsa-mir-6842, hsa-mir-3619, hsa-mir-7844, hsa-mir-4632, hsa-mir-4479, hsa-mir-4280, hsa-mir-640, hsa-mir-3921,
hsa-mir-4712, hsa-mir-200a, hsa-mir-12127, hsa-mir-626, hsa-mir-10399, hsa-mir-4322, hsa-mir-197, hsa-mir-10395, hsa-mir-4767, hsa-mir-4690, hsa-mir-4520-2, hsa-mir-4526, hsa-mir-9903, hsa-mir-4716, hsa-mir-629, hsa-mir-3529, hsa-mir-9718, hsa-mir-1184-2, hsa-mir-4309, hsa-mir-3666, hsa-mir-6083, hsa-mir-4660, hsa-mir-6770-2, hsa-mir-7151, hsa-mir-5700,
hsa-mir-548d-2, hsa-mir-6754, hsa-mir-3913-2, hsa-mir-10523, hsa-mir-3665, hsa-let-7b, hsa-mir-374b, hsa-mir-4486, hsa-mir-2052, hsa-mir-12128, hsa-mir-3174, hsa-mir-4522, hsa-mir-6724-4, hsa-mir-422a, hsa-mir-613, hsa-mir-6513, hsa-mir-1249, hsa-mir-4800, hsa-mir-371b, hsa-mir-6859-2, hsa-mir-6883, hsa-mir-1538, hsa-mir-4638, hsa-mir-6724-1, hsa-mir-23b,
hsa-mir-128-2, hsa-mir-4667, hsa-mir-1244-2, hsa-mir-2115, hsa-mir-3147, hsa-mir-3686, hsa-mir-129-2, hsa-mir-12130, hsa-mir-4678, hsa-mir-4640, hsa-mir-24-1, hsa-mir-302b, hsa-mir-4466, hsa-mir-4508, hsa-mir-6721, hsa-mir-342, hsa-mir-141, hsa-mir-1199, hsa-mir-645, hsa-mir-6756, hsa-mir-564, hsa-mir-5704, hsa-mir-27b, hsa-mir-192, hsa-mir-4760,
hsa-mir-3661, hsa-mir-548t, hsa-mir-1184-3, hsa-mir-5692c-2, hsa-mir-195, hsa-mir-617, hsa-mir-3139, hsa-mir-5087, hsa-mir-3622b, hsa-mir-6872, hsa-mir-3124, hsa-mir-211, hsa-mir-3649, hsa-mir-12114, hsa-mir-568, hsa-mir-3202-2, hsa-mir-10400, hsa-mir-5589, hsa-mir-4259, hsa-mir-181c, hsa-mir-6815, hsa-let-7a-2, hsa-mir-7846, hsa-mir-885, hsa-mir-4665,
hsa-mir-6090, hsa-mir-4256, hsa-mir-1302-2, hsa-mir-3200, hsa-mir-922, hsa-mir-5708, hsa-mir-26a-1, hsa-mir-4520-1, hsa-mir-4710, hsa-mir-3927, hsa-mir-3714, hsa-mir-5002, hsa-mir-3943, hsa-mir-618, hsa-mir-10397, hsa-mir-146b, hsa-mir-4796, hsa-mir-1284, hsa-mir-3180-2, hsa-mir-6529, hsa-mir-7112, hsa-mir-4713, hsa-mir-4757, hsa-mir-1843, hsa-mir-4442,
hsa-mir-9-1, hsa-mir-27a, hsa-mir-1913, hsa-mir-5584, hsa-mir-3688-2, hsa-mir-606, hsa-mir-5702, hsa-mir-5004, hsa-mir-181d, hsa-mir-194-2, hsa-mir-16-1, hsa-mir-6753, hsa-mir-4669, hsa-mir-4253, hsa-mir-563, hsa-mir-6880, hsa-mir-200b, hsa-mir-4472-2, hsa-mir-4729, hsa-mir-6736, hsa-mir-6813, hsa-mir-4714, hsa-mir-3928, hsa-mir-9851, hsa-mir-10396b,
hsa-mir-10401, hsa-mir-2681, hsa-mir-1250, hsa-mir-3145, hsa-mir-4763, hsa-mir-8089, hsa-mir-4754, hsa-mir-2276, hsa-mir-3180-3, hsa-mir-374a, hsa-mir-3143, hsa-mir-6724-2, hsa-mir-7-2, hsa-mir-421, hsa-mir-320d-2, hsa-mir-4462, hsa-mir-548c, hsa-mir-10396a, hsa-mir-367, hsa-mir-8076, hsa-mir-505, hsa-mir-4506, hsa-mir-4518, hsa-mir-548x-2, hsa-mir-1302-3,
hsa-mir-3158-2, hsa-mir-5693, hsa-mir-4477a, hsa-mir-3085, hsa-mir-125b-1, hsa-mir-1470, hsa-mir-4674, hsa-mir-7845, hsa-mir-4446, hsa-mir-6076, hsa-mir-3678, hsa-mir-6724-3, hsa-mir-548ax, hsa-mir-3609, hsa-mir-873, hsa-mir-135b, hsa-mir-3183, hsa-mir-3180-5, hsa-mir-4439, hsa-mir-6846, hsa-mir-4285, hsa-mir-302c, hsa-mir-1301, hsa-mir-3940, hsa-mir-3908,
hsa-mir-10394, hsa-mir-3648-2, hsa-mir-4420, hsa-mir-12133, hsa-mir-675, hsa-mir-603, hsa-mir-1234, hsa-mir-1184-1, hsa-mir-3184, hsa-mir-4464, hsa-mir-4746, hsa-mir-124-3, hsa-mir-548v, hsa-mir-5188, hsa-mir-4258, hsa-mir-15a, hsa-mir-3937, hsa-mir-1200, hsa-mir-4538, hsa-mir-3663, hsa-mir-10522, hsa-mir-548f-1, hsa-mir-3116-2, hsa-mir-4734, hsa-mir-10393,
hsa-mir-10526, hsa-mir-548x, hsa-mir-5190

Level 2: binding at a promoter supported by high-throughput data (699):
hsa-let-7a-1, hsa-let-7c, hsa-let-7d, hsa-let-7f-1, hsa-let-7f-2, hsa-let-7g, hsa-let-7i, hsa-mir-101-1, hsa-mir-101-2, hsa-mir-103a-1, hsa-mir-103a-2, hsa-mir-106b, hsa-mir-107, hsa-mir-10a, hsa-mir-10b, hsa-mir-1178, hsa-mir-1180, hsa-mir-1181, hsa-mir-1183, hsa-mir-122, hsa-mir-1226, hsa-mir-1227, hsa-mir-1229, hsa-mir-1236, hsa-mir-1237,
hsa-mir-1238, hsa-mir-1243, hsa-mir-1244-1, hsa-mir-1248, hsa-mir-1251, hsa-mir-1254-1, hsa-mir-1255b-2, hsa-mir-1256, hsa-mir-125b-2, hsa-mir-1262, hsa-mir-1266, hsa-mir-1267, hsa-mir-1268b, hsa-mir-1270, hsa-mir-1271, hsa-mir-1273c, hsa-mir-1273d, hsa-mir-1273h, hsa-mir-1276, hsa-mir-1277, hsa-mir-1278, hsa-mir-128-1, hsa-mir-1281, hsa-mir-1285-1, hsa-mir-1286,
hsa-mir-1287, hsa-mir-1288, hsa-mir-1289-1, hsa-mir-1290, hsa-mir-1291, hsa-mir-1292, hsa-mir-1293, hsa-mir-1294, hsa-mir-1295b, hsa-mir-1296, hsa-mir-1302-11, hsa-mir-1302-4, hsa-mir-1302-5, hsa-mir-1303, hsa-mir-1304, hsa-mir-1306, hsa-mir-1307, hsa-mir-130a, hsa-mir-130b, hsa-mir-1322, hsa-mir-1343, hsa-mir-135a-2, hsa-mir-137, hsa-mir-140, hsa-mir-142,
hsa-mir-1469, hsa-mir-146a, hsa-mir-147b, hsa-mir-148a, hsa-mir-148b, hsa-mir-153-2, hsa-mir-1537, hsa-mir-1539, hsa-mir-155, hsa-mir-15b, hsa-mir-16-2, hsa-mir-17, hsa-mir-181a-1, hsa-mir-181a-2, hsa-mir-181b-1, hsa-mir-181b-2, hsa-mir-182, hsa-mir-1825, hsa-mir-183, hsa-mir-185, hsa-mir-186, hsa-mir-188, hsa-mir-18a, hsa-mir-1908, hsa-mir-1909,
hsa-mir-191, hsa-mir-1914, hsa-mir-196a-2, hsa-mir-1976, hsa-mir-19a, hsa-mir-19b-1, hsa-mir-20a, hsa-mir-21, hsa-mir-210, hsa-mir-2110, hsa-mir-2116, hsa-mir-218-1, hsa-mir-221, hsa-mir-222, hsa-mir-2277, hsa-mir-2278, hsa-mir-2355, hsa-mir-2467, hsa-mir-25, hsa-mir-2682, hsa-mir-26a-2, hsa-mir-26b, hsa-mir-2909, hsa-mir-29b-2, hsa-mir-29c,
hsa-mir-301a, hsa-mir-301b, hsa-mir-3064, hsa-mir-30a, hsa-mir-30b, hsa-mir-30c-1, hsa-mir-30c-2, hsa-mir-30d, hsa-mir-30e, hsa-mir-3115, hsa-mir-3116-1, hsa-mir-3120, hsa-mir-3121, hsa-mir-3122, hsa-mir-3125, hsa-mir-3127, hsa-mir-3128, hsa-mir-3130-2, hsa-mir-3133, hsa-mir-3135a, hsa-mir-3136, hsa-mir-3137, hsa-mir-3138, hsa-mir-3140, hsa-mir-3142,
hsa-mir-3146, hsa-mir-3150a, hsa-mir-3153, hsa-mir-3157, hsa-mir-3158-1, hsa-mir-3160-1, hsa-mir-3162, hsa-mir-3163, hsa-mir-3165, hsa-mir-3170, hsa-mir-3171, hsa-mir-3173, hsa-mir-3175, hsa-mir-3176, hsa-mir-3177, hsa-mir-3179-1, hsa-mir-3179-4, hsa-mir-3181, hsa-mir-3189, hsa-mir-3191, hsa-mir-3192, hsa-mir-3193, hsa-mir-3198-2, hsa-mir-3199-2, hsa-mir-32,
hsa-mir-320a, hsa-mir-320b-2, hsa-mir-324, hsa-mir-330, hsa-mir-339, hsa-mir-33a, hsa-mir-33b, hsa-mir-340, hsa-mir-345, hsa-mir-3605, hsa-mir-3607, hsa-mir-361, hsa-mir-3610, hsa-mir-3611, hsa-mir-3614, hsa-mir-3615, hsa-mir-3618, hsa-mir-362, hsa-mir-3620, hsa-mir-3651, hsa-mir-3652, hsa-mir-3653, hsa-mir-3654, hsa-mir-3655, hsa-mir-3656,
hsa-mir-3657, hsa-mir-3658, hsa-mir-3662, hsa-mir-3667, hsa-mir-3671, hsa-mir-3677, hsa-mir-3679, hsa-mir-3680-1, hsa-mir-3680-2, hsa-mir-3684, hsa-mir-3691, hsa-mir-3692, hsa-mir-375, hsa-mir-378a, hsa-mir-378d-2, hsa-mir-378e, hsa-mir-378j, hsa-mir-3909, hsa-mir-3912, hsa-mir-3917, hsa-mir-3922, hsa-mir-3926-1, hsa-mir-3935, hsa-mir-3936, hsa-mir-3939,
hsa-mir-3941, hsa-mir-3942, hsa-mir-3944, hsa-mir-3978, hsa-mir-423, hsa-mir-424, hsa-mir-425, hsa-mir-4257, hsa-mir-4263, hsa-mir-4292, hsa-mir-4295, hsa-mir-4296, hsa-mir-4297, hsa-mir-4306, hsa-mir-4308, hsa-mir-4315-1, hsa-mir-4315-2, hsa-mir-4320, hsa-mir-4323, hsa-mir-4326, hsa-mir-4329, hsa-mir-4422, hsa-mir-4424, hsa-mir-4434, hsa-mir-4435-1,
hsa-mir-4435-2, hsa-mir-4436b-1, hsa-mir-4438, hsa-mir-4440, hsa-mir-4441, hsa-mir-4444-1, hsa-mir-4448, hsa-mir-4449, hsa-mir-4452, hsa-mir-4453, hsa-mir-4458, hsa-mir-4459, hsa-mir-4461, hsa-mir-4467, hsa-mir-4469, hsa-mir-4470, hsa-mir-4476, hsa-mir-4480, hsa-mir-4482, hsa-mir-4485, hsa-mir-4496, hsa-mir-4498, hsa-mir-4499, hsa-mir-4500, hsa-mir-4503,
hsa-mir-4504, hsa-mir-450a-1, hsa-mir-450a-2, hsa-mir-450b, hsa-mir-4511, hsa-mir-4512, hsa-mir-4515, hsa-mir-4517, hsa-mir-4519, hsa-mir-4523, hsa-mir-4524a, hsa-mir-4525, hsa-mir-454, hsa-mir-4540, hsa-mir-4633, hsa-mir-4637, hsa-mir-4639, hsa-mir-4641, hsa-mir-4642, hsa-mir-4644, hsa-mir-4646, hsa-mir-4647, hsa-mir-4651, hsa-mir-4653, hsa-mir-4654,
hsa-mir-4655, hsa-mir-4657, hsa-mir-4658, hsa-mir-4659a, hsa-mir-4663, hsa-mir-4666a, hsa-mir-4668, hsa-mir-4673, hsa-mir-4676, hsa-mir-4677, hsa-mir-4680, hsa-mir-4681, hsa-mir-4685, hsa-mir-4688, hsa-mir-4691, hsa-mir-4695, hsa-mir-4700, hsa-mir-4706, hsa-mir-4707, hsa-mir-4709, hsa-mir-4720, hsa-mir-4721, hsa-mir-4723, hsa-mir-4724, hsa-mir-4726,
hsa-mir-4727, hsa-mir-4730, hsa-mir-4733, hsa-mir-4738, hsa-mir-4741, hsa-mir-4742, hsa-mir-4743, hsa-mir-4744, hsa-mir-4745, hsa-mir-4747, hsa-mir-4748, hsa-mir-4749, hsa-mir-4750, hsa-mir-4751, hsa-mir-4753, hsa-mir-4755, hsa-mir-4758, hsa-mir-4761, hsa-mir-4762, hsa-mir-4764, hsa-mir-4765, hsa-mir-4766, hsa-mir-4769, hsa-mir-4771-2, hsa-mir-4774,
hsa-mir-4775, hsa-mir-4777, hsa-mir-4779, hsa-mir-4781, hsa-mir-4782, hsa-mir-4784, hsa-mir-4786, hsa-mir-4793, hsa-mir-4795, hsa-mir-4797, hsa-mir-4803, hsa-mir-4804, hsa-mir-484, hsa-mir-491, hsa-mir-4999, hsa-mir-499a, hsa-mir-5000, hsa-mir-5001, hsa-mir-5006, hsa-mir-5009, hsa-mir-500a, hsa-mir-500b, hsa-mir-501, hsa-mir-5010, hsa-mir-502,
hsa-mir-503, hsa-mir-5047, hsa-mir-5088, hsa-mir-5089, hsa-mir-5090, hsa-mir-5091, hsa-mir-5094, hsa-mir-5096, hsa-mir-5187, hsa-mir-5189, hsa-mir-5192, hsa-mir-532, hsa-mir-542, hsa-mir-544b, hsa-mir-548a-3, hsa-mir-548aa-2, hsa-mir-548ac, hsa-mir-548al, hsa-mir-548am, hsa-mir-548an, hsa-mir-548ar, hsa-mir-548as, hsa-mir-548at, hsa-mir-548au, hsa-mir-548aw,
hsa-mir-548b, hsa-mir-548bb, hsa-mir-548d-1, hsa-mir-548e, hsa-mir-548h-3, hsa-mir-548j, hsa-mir-548l, hsa-mir-548o-2, hsa-mir-548s, hsa-mir-548y, hsa-mir-550a-1, hsa-mir-550a-2, hsa-mir-550a-3, hsa-mir-551b, hsa-mir-553, hsa-mir-554, hsa-mir-555, hsa-mir-556, hsa-mir-5572, hsa-mir-558, hsa-mir-5581, hsa-mir-5582, hsa-mir-5583-2, hsa-mir-5585, hsa-mir-5586,
hsa-mir-5587, hsa-mir-5588, hsa-mir-559, hsa-mir-5590, hsa-mir-561, hsa-mir-562, hsa-mir-567, hsa-mir-5682, hsa-mir-5687, hsa-mir-569, hsa-mir-5690, hsa-mir-5695, hsa-mir-5697, hsa-mir-5698, hsa-mir-5699, hsa-mir-5706, hsa-mir-571, hsa-mir-576, hsa-mir-578, hsa-mir-579, hsa-mir-580, hsa-mir-581, hsa-mir-582, hsa-mir-583, hsa-mir-586,
hsa-mir-588, hsa-mir-589, hsa-mir-590, hsa-mir-591, hsa-mir-593, hsa-mir-595, hsa-mir-597, hsa-mir-598, hsa-mir-601, hsa-mir-607, hsa-mir-6070, hsa-mir-6073, hsa-mir-6079, hsa-mir-6084, hsa-mir-609, hsa-mir-611, hsa-mir-612, hsa-mir-6125, hsa-mir-6132, hsa-mir-6133, hsa-mir-615, hsa-mir-616, hsa-mir-620, hsa-mir-621, hsa-mir-623,
hsa-mir-624, hsa-mir-625, hsa-mir-627, hsa-mir-628, hsa-mir-630, hsa-mir-632, hsa-mir-634, hsa-mir-635, hsa-mir-636, hsa-mir-638, hsa-mir-641, hsa-mir-643, hsa-mir-644a, hsa-mir-647, hsa-mir-648, hsa-mir-6501, hsa-mir-6502, hsa-mir-6504, hsa-mir-6505, hsa-mir-6506, hsa-mir-6508, hsa-mir-6509, hsa-mir-6511a-1, hsa-mir-6511b-1, hsa-mir-6511b-2,
hsa-mir-6512, hsa-mir-6514, hsa-mir-6515, hsa-mir-6516, hsa-mir-652, hsa-mir-659, hsa-mir-660, hsa-mir-664a, hsa-mir-664b, hsa-mir-671, hsa-mir-6719, hsa-mir-6726, hsa-mir-6728, hsa-mir-6729, hsa-mir-6732, hsa-mir-6733, hsa-mir-6734, hsa-mir-6735, hsa-mir-6737, hsa-mir-6739, hsa-mir-6740, hsa-mir-6741, hsa-mir-6742, hsa-mir-6743, hsa-mir-6747,
hsa-mir-6748, hsa-mir-6749, hsa-mir-6750, hsa-mir-6751, hsa-mir-6752, hsa-mir-6755, hsa-mir-6758, hsa-mir-6759, hsa-mir-6761, hsa-mir-6762, hsa-mir-6764, hsa-mir-6766, hsa-mir-6767, hsa-mir-6768, hsa-mir-6769a, hsa-mir-6770-1, hsa-mir-6770-3, hsa-mir-6772, hsa-mir-6774, hsa-mir-6775, hsa-mir-6776, hsa-mir-6777, hsa-mir-6778, hsa-mir-6779, hsa-mir-6780a,
hsa-mir-6780b, hsa-mir-6781, hsa-mir-6782, hsa-mir-6783, hsa-mir-6784, hsa-mir-6785, hsa-mir-6786, hsa-mir-6789, hsa-mir-6790, hsa-mir-6791, hsa-mir-6793, hsa-mir-6794, hsa-mir-6797, hsa-mir-6798, hsa-mir-6799, hsa-mir-6800, hsa-mir-6801, hsa-mir-6802, hsa-mir-6803, hsa-mir-6804, hsa-mir-6805, hsa-mir-6806, hsa-mir-6807, hsa-mir-6809, hsa-mir-6810,
hsa-mir-6812, hsa-mir-6814, hsa-mir-6816, hsa-mir-6818, hsa-mir-6819, hsa-mir-6821, hsa-mir-6822, hsa-mir-6824, hsa-mir-6825, hsa-mir-6826, hsa-mir-6827, hsa-mir-6829, hsa-mir-6830, hsa-mir-6831, hsa-mir-6832, hsa-mir-6833, hsa-mir-6834, hsa-mir-6835, hsa-mir-6836, hsa-mir-6837, hsa-mir-6838, hsa-mir-6839, hsa-mir-6840, hsa-mir-6841, hsa-mir-6843,
hsa-mir-6844, hsa-mir-6845, hsa-mir-6847, hsa-mir-6848, hsa-mir-6849, hsa-mir-6850, hsa-mir-6851, hsa-mir-6852, hsa-mir-6853, hsa-mir-6854, hsa-mir-6855, hsa-mir-6856, hsa-mir-6857, hsa-mir-6859-1, hsa-mir-6859-3, hsa-mir-6861, hsa-mir-6862-1, hsa-mir-6862-2, hsa-mir-6864, hsa-mir-6865, hsa-mir-6866, hsa-mir-6868, hsa-mir-6869, hsa-mir-6870, hsa-mir-6871,
hsa-mir-6873, hsa-mir-6874, hsa-mir-6875, hsa-mir-6876, hsa-mir-6877, hsa-mir-6878, hsa-mir-6879, hsa-mir-6881, hsa-mir-6882, hsa-mir-6884, hsa-mir-6885, hsa-mir-6886, hsa-mir-6888, hsa-mir-6889, hsa-mir-6890, hsa-mir-6891, hsa-mir-6892, hsa-mir-6893, hsa-mir-6894, hsa-mir-6895, hsa-mir-7-1, hsa-mir-7106, hsa-mir-7107, hsa-mir-7108, hsa-mir-7109,
hsa-mir-7110, hsa-mir-7111, hsa-mir-7113, hsa-mir-7114, hsa-mir-7150, hsa-mir-7161, hsa-mir-744, hsa-mir-760, hsa-mir-761, hsa-mir-762, hsa-mir-765, hsa-mir-769, hsa-mir-7705, hsa-mir-7706, hsa-mir-7847, hsa-mir-7850, hsa-mir-7851, hsa-mir-7854, hsa-mir-7856, hsa-mir-7974, hsa-mir-7976, hsa-mir-8055, hsa-mir-8063, hsa-mir-8064, hsa-mir-8072,
hsa-mir-8075, hsa-mir-8077, hsa-mir-8082, hsa-mir-8086, hsa-mir-877, hsa-mir-924, hsa-mir-92a-1, hsa-mir-92b, hsa-mir-93, hsa-mir-933, hsa-mir-937, hsa-mir-939, hsa-mir-940, hsa-mir-941-1, hsa-mir-941-2, hsa-mir-941-3, hsa-mir-941-4, hsa-mir-941-5, hsa-mir-942, hsa-mir-943, hsa-mir-95, hsa-mir-96, hsa-mir-98, hsa-mir-99a
